Organism: Homo sapiens
Source: ChEA3 tissue library, other lower GI
Content: genes co-expressed with the factor in samples of this tissue

Co-expressed genes (300):
C12orf43, PUS1, MTCO2P22, BCRP7, RP11-624J6.2, FBXL8, CABYR, C5AR2, HMGB1P39, ID1, BRICD5, AFMID, CIMIP6, NUDT14, TRAPPC5, PCDHA9, MMACHC, TMSB10, EMX2, KRT8P28, MAPK9, SNRNP27, ARHGAP8, NDUFV3, DEPDC4,
LARP1B, MRPL41, KRT8P15, HOXB7, GAPDHP66, PFDN6, PSMG3, IHO1, TSLIG1, KIF22, SYNE4, ORAI2, SPACA9, SPRYD4, CITED4, TMA7, CFAP276, CCR4, CCDC142, NUDT17, LRRC27, NRDE2, DGLUCY, TRNAU1AP, TCERG1L,
LENG9, KB-1980E6.2, ANAPC15, FAM133B, ATP5ME, PDAP1, CATSPERG, CHEK2, LIN7B, NSRP1, TRUB2, ID3, SPOUT1, CCNB3P1, RBM34, CRIP1, NDUFA3, FBXL18, MIF, MTCO3P22, MIEN1, MT-ND3, SKA1, ATAD3C, ODAD1,
CRIP2, OPA3, RAD9A, SPATA33, SYTL1, DTNB, NPDC1, COA8, GGCX, RP5-994D16.11, CWC25, GDPGP1, COQ4, DNAAF1, SSNA1, TBCA, RP3-454G6.2, NUGGC, PDCD11, GTF2F1, H2AC19, POLR2J, GNB5, DLX5, WFDC2,
CHAF1A, CCDC78, THOC6, CDHR4, CAPS, RP11-628J14.1, RPL32P3, CCDC174, HNRNPM, HES2, FAM110D, NDUFA2, TIMM50, SWSAP1, HMGB1P5, MOBP, INO80B, CFAP96, MTRNR2L4, DHRS7B, NHERF2, P2RX5-TAX1BP3, TPPP3, UBL5, RABL2B,
PSMD14, ZRSR2, MRPL52, GEMIN6, EMC3-AS1, SYF2, C2orf68, CHLSN, ATP5F1D, GADD45GIP1, MEFV, HEMK1, BLOC1S1, KLK11, TMEM258, FBXW4, UQCRQ, DNAI2, IFI27, TM7SF2, ZNHIT1, RPS11P6, DCXR, SMIM22, STAG3L2,
LDLRAD2, SVIP, SLC27A5, COX5B, FBXO27, WDR13, PFDN1, LRWD1, ZNF273, PDE6B, FHAD1, COX17, PIERCE1, HINT3, TCF25, EIF5B, IFT54, MMP13, ASCC1, CEBPZOS, AIRIM, METAP2, CHMP2A, SFSWAP, VMAC,
NDUFS5, MYCBPAP, RBM8A, TTYH1, SERF2, FRMPD1, RRP12, CLPTM1L, STRA13, DRAXIN, AC019109.1, SEC14L4, HMGN1P38, CEACAM8, UQCR10, ATP5IF1, ZDHHC24, DDX51, TRIM16L, RP11-192H23.4, OCEL1, RP11-435I10.4, NOXA1, IGHMBP2, WDR38,
SMUG1, EBP, C19orf53, CYB5D2, NARF, EIF4E2, RP11-717K11.2, DYNLRB2, FKBP2, HMOX2, MRPS33, MSX1, NEUROD2, ATP5F1E, NDUFA7, PHYHD1, CETN2, ZNF620, NR2C2AP, STMP1, H2AJ, UBXN11, DPY30, TSTD1, SH3GLB2,
RHPN1, E2F3P2, ZSCAN5A, ATP5MF, EIF2S2, POLR2J4, ABCF1, ROMO1, PAAF1, DHFR2, OST4, YJU2B, COMMD4, DMKN, MTFP1, HSCB, POLR2J3, MRPL57, WDR70, AHI1, TREX1, EMC3, NOA1, PABIR3, MEMO1,
KNOP1, CR392000.1, SPC24, NAA38, KIF27, CFAP126, PCBD1, UPF2, AP1M1, SELENOS, RCC2P6, CIMAP1B, NSMCE2, RMND5B, POLR1C, TMEM91, BBOF1, LY6G5C, SERF1B, ZNF3, C19orf25, PET100, RNASET2, U47924.6, DRC3,
HOATZ, ANKRD37, SNX22, SNX29P2, CFAP57, DOCK8-AS1, PTRH1, POLR2L, PSENEN, C21orf58, HEPACAM, LRRIQ1, HMGN3, GIGYF2, KIN, CARS2, RIBC2, ELOB, HCAR1, METTL2B, BSCL2, FAAP20, RP11-644F5.10, PRRG2, H4C3

Transcription factor: ZBTB3 (zinc finger and BTB domain containing 3)
